Dipodomys californicus: curated Gene Ontology annotations
Source: UniProt-GOA
Evidence codes: ISS sequence or structural similarity

mitochondrial inner membrane (cellular component, GO:0005743)
- MT-CYB (Cytochrome b): located in, ISS
